Organism: Homo sapiens
Source: Enrichr library Epigenomics Roadmap HM ChIP-seq
Set type: genes marked by a histone modification in a cell type, from ChIP-seq
Resource: http://www.roadmapepigenomics.org/

Genes (114):
ABCF3, ACTA2, AGER, AKNA, ALG8, ANKMY1, ANKZF1, ATG9A, B3GALT4, BTN2A1, BTN2A2, BTN2A3P, CAP1, CDKN1B, CEP44, CGGBP1, CLEC4A, COG8, COMT, CPT1B, CTRL, CUL9, DNAJB14, DNAJB9, EEF1G,
ELMO3, FAS, FBXO8, FLOT2, GMPPB, GMPR2, GPR174, GVINP1, HINFP, HUS1B, IL18R1, IMPDH2, ITPRIP, JMJD7-PLA2G4B, KBTBD4, LRRC61, MBNL1, MCM9, MIR103A2, MIR1249, MIR140, MIR146A, MIR186, MIR195, MIR26A2,
MIR26B, MIR302A, MIR302B, MIR302C, MIR302D, MIR3064, MIR30E, MIR339, MIR367, MIR491, MIR497, MIR744, MIR761, MIR877, MIRLET7A1, MIRLET7F1, MLX, MRPL46, MRPS11, NDUFS3, NEDD8, PCYT2, PHF3, PHLPP2, PIK3C2A,
PLA2G4B, PRB1, PRB2, PRB3, PRB4, PRH1, PRH2, RAD23A, RDH14, RPS15A, RPS25, SCAMP3, SCAPER, SDHD, SLC13A3, SLC23A3, SLC4A1AP, SNORA62, SNORA64, SNORD33, SNORD34, STOML2, SUPT7L, TAF10, TAS2R4,
TIMM8B, TRAPPC4, TSSK4, TYW5, UBC, USP21, VCPIP1, ZMAT2, ZNF486, ZNF506, ZNF609, ZNF679, ZNF722, ZNF735

Gene list: H3K36me3 CD4 Memory Primary Cells
